Organism: Mus musculus
Source: Enrichr library Tabula Muris
Set type: marker genes of a cell type
Resource: https://tabula-muris.ds.czbiohub.org/

Genes (80):
- Lat (linker for activation of T cells)
- Rac2 (Rac family small GTPase 2)
- Sh2d2a (SH2 domain containing 2A)
- Txk (TXK tyrosine kinase)
- Cd3d (CD3 antigen, delta polypeptide)
- Rasal3 (RAS protein activator like 3)
- Cst7 (cystatin F (leukocystatin))
- Satb1 (special AT-rich sequence binding protein 1)
- Ubash3a (ubiquitin associated and SH3 domain containing, A)
- Cd69 (CD69 antigen)
- Prkcq (protein kinase C, theta)
- Ptprcap (protein tyrosine phosphatase receptor type C polypeptide-associated protein)
- Cd6 (CD6 antigen)
- Galnt6 (polypeptide N-acetylgalactosaminyltransferase 6)
- Cd52 (CD52 antigen)
- Lef1 (lymphoid enhancer binding factor 1)
- Lck (lck proto-oncogene, Src family tyrosine kinase)
- Cd2 (CD2 antigen)
- Cd3e (CD3 antigen, epsilon polypeptide)
- Gimap7 (GTPase, IMAP family member 7)
- Cxcr6 (C-X-C motif chemokine receptor 6)
- Gpr183 (G protein-coupled receptor 183)
- Acp5 (acid phosphatase 5, tartrate resistant)
- Tnfaip3 (tumor necrosis factor, alpha-induced protein 3)
- Sh2d1a (SH2 domain containing 1A)
- Icos (inducible T cell co-stimulator)
- Fam78a (family with sequence similarity 78, member A)
- Cd96 (CD96 antigen)
- Ctla4 (cytotoxic T-lymphocyte-associated protein 4)
- Cd3g (CD3 antigen, gamma polypeptide)
- Kcnn4 (potassium intermediate/small conductance calcium-activated channel, subfamily N, member 4)
- Dapl1 (death associated protein-like 1)
- Grap2 (GRB2-related adaptor protein 2)
- Cd40lg (CD40 ligand)
- Arhgap15 (Rho GTPase activating protein 15)
- Il2rb (interleukin 2 receptor, beta chain)
- Itk (IL2 inducible T cell kinase)
- Cd247 (CD247 antigen)
- Actn2 (actinin alpha 2)
- Ctsw (cathepsin W)
- Thy1 (thymus cell antigen 1, theta)
- Themis (thymocyte selection associated)
- Nsg2 (neuron specific gene family member 2)
- Pglyrp2 (peptidoglycan recognition protein 2)
- Il7r (interleukin 7 receptor)
- Sidt1 (SID1 transmembrane family, member 1)
- Rhoh (ras homolog family member H)
- Bcl11b (B cell leukemia/lymphoma 11B)
- Tcf7 (transcription factor 7, T cell specific)
- Cd4 (CD4 antigen)
- P2ry10 (purinergic receptor P2Y, G-protein coupled 10)
- Pmel (premelanosome protein)
- Cd53 (CD53 antigen)
- Vps37b (vacuolar protein sorting 37B)
- Scml4 (Scm polycomb group protein like 4)
- Itgb7 (integrin beta 7)
- Inpp4b (inositol polyphosphate-4-phosphatase, type II)
- Zap70 (zeta-chain (TCR) associated protein kinase)
- Klhl6 (kelch-like 6)
- Ltb (lymphotoxin B)
- Ccr7 (C-C motif chemokine receptor 7)
- Slamf6 (SLAM family member 6)
- Ipcef1 (interaction protein for cytohesin exchange factors 1)
- Plcxd2 (phosphatidylinositol-specific phospholipase C, X domain containing 2)
- Ptpn22 (protein tyrosine phosphatase, non-receptor type 22 (lymphoid))
- Sit1 (suppression inducing transmembrane adaptor 1)
- Hcst (hematopoietic cell signal transducer)
- Skap1 (src family associated phosphoprotein 1)
- B4galnt1 (beta-1,4-N-acetyl-galactosaminyl transferase 1)
- Cd28 (CD28 antigen)
- Trat1 (T cell receptor associated transmembrane adaptor 1)
- Cd5 (CD5 antigen)
- Cd8a (CD8 subunit alpha)
- Rab37 (RAB37, member RAS oncogene family)
- Cd27 (CD27 antigen)
- Tbc1d10c (TBC1 domain family, member 10c)
- Ptprc (protein tyrosine phosphatase receptor type C)
- Sell (selectin, lymphocyte)
- Nkg7 (natural killer cell group 7 sequence)
- Selplg (selectin, platelet (p-selectin) ligand)

Set: T Cell Lung CL:0000084
